DDX24
Homo sapiens, Enrichr library huMAP

Set type: proteins that physically interact with the named protein or belong to its complex
Resource: http://proteincomplexes.org/

Genes (34):
DDX21, DDX27, DHX30, DKC1, EBNA1BP2, GNL3, GZF1, IGF2BP3, IMP3, IMP4, LARP7, LYAR, MPHOSPH10, MRPS22, MYBBP1A, NOP16, NOP53, NOP56, PES1, RBM28, REXO4, RIOX2, RPF2, RPL26L1, RPS17,
RPS5, RRP9, RRS1, STAU2, TENT4B, TSR1, WDR12, ZCCHC9, ZNF771
